# cellular response to insulin-like growth factor stimulus

Organism: Gallus gallus
Source: Gene Ontology annotations
Aspect: biological process
Evidence codes: IEA electronic annotation; IMP mutant phenotype

Any process that results in a change in state or activity of a cell (in terms of movement, secretion, enzyme production, gene expression, etc.) as a result of an insulin-like growth factor stimulus.

Genes annotated directly (3):
- MMP2 (matrix metallopeptidase 2): involved in, IMP (occurs in mesenchymal stem cell) PMID:17604018
- SLC25A33 (solute carrier family 25 member 33): involved in, IEA
- SYAP1 (synapse associated protein 1): involved in, IEA

Identifier: GO:1990314
Synonyms: cellular response to insulin-like growth factor
Parent terms: is a cellular response to peptide hormone stimulus
